Set: BIOCARTA_TOB1_PATHWAY
Species: Homo sapiens
Database: MSigDB 2026.2.Hs, BioCarta pathways
Description: Role of Tob in T-cell activation. Regulation of T cell activation is a crucial component of balanced functioning of the immune system. If the T cell response is too great and activation of self-responsive cells or unstimulated cells is not suppressed, then autoimmune disorders or tissue injury can result. Unstimulated T cells are maintained in a quiescent state and the activity of self-reactive T cells is maintained in an anergic state in which IL-2 expression is repressed. IL-2 is a cytokine with a key role in the activation and proliferation of T cells. The maintenance of T cells in the anergic or unstimulated state may not involve just an absence of activation, but an active repression of IL-2 expression, T cell proliferation and activation. TGF beta may play a role in suppressing T cell activation. Tob is a factor identified recently that represses T cell activation that is a member of a family of genes with anti-proliferative properties. Tob expression is highest in unstimulated and anergic T cells, and is reduced in activated T cells. Tob interacts with the TGF activated transcription factors SMAD2 and SMAD4, increasing their binding to the IL-2 promoter, and helping to repress IL-2 expression. This role of Tob suggests that interference in Tobs function may lead to autoimmune disease.

Members (19):
- TGFB1 (transforming growth factor beta 1)
- IL4 (interleukin 4)
- CD3G (CD3 gamma subunit of T-cell receptor complex)
- SMAD3 (SMAD family member 3)
- CD3E (CD3 epsilon subunit of T-cell receptor complex)
- CD28 (CD28 molecule)
- IL2RA (interleukin 2 receptor subunit alpha)
- SMAD4 (SMAD family member 4)
- TGFBR3 (transforming growth factor beta receptor 3)
- TOB2 (transducer of ERBB2, 2)
- TGFBR1 (transforming growth factor beta receptor 1)
- TGFBR2 (transforming growth factor beta receptor 2)
- TOB1 (transducer of ERBB2, 1)
- CD3D (CD3 delta subunit of T-cell receptor complex)
- TGFB2 (transforming growth factor beta 2)
- CD247 (CD247 molecule)
- IFNG (interferon gamma)
- TGFB3 (transforming growth factor beta 3)
- IL2 (interleukin 2)
